Disease: Thin bony cortex
Species: Homo sapiens
Database: DisGeNET, all sources
UMLS: C1833325
Class: Finding

Score 0.1 to 0.3 (14):
AKT1, CLCN5, CYP27B1, FBN1, LMNA, PTH1R, VDR, TNFRSF11A, FARSB, ZMPSTE24, TENT5A, ADAMTS10, CYP2R1, SLC34A3
